nsa2
Homo sapiens, Harmonizome dataset GeneRIF Biological Term Annotations

NSA2 ribosome biogenesis homolog (S. cerevisiae). This gene encodes a nucleolar protein involved in cell cycle regulation and proliferation. This gene was identified based on sequence similarity to a highly conserved Saccharomyces cerevisiae gene encoding a pre-ribosomal protein, which is involved in large ribosomal subunit biogenesis. The encoded protein is found at elevated levels in diabetic nephropathy. Alternative splicing results in multiple transcript variants. Several related pseudogenes have been identified. [provided by RefSeq, Nov 2012] (NCBI Entrez Gene Database, 10412)

Set type: biological term
Association: gene-biological term associations from literature-supported statements describing functions of genes
Measurement: association by literature curation

Genes (2):
NSA2, TGFB1
